19784364
Homo sapiens, miEAA, miRBase Pubmed precursor

microRNAs (94):
hsa-mir-1912, hsa-mir-2355, hsa-mir-3126, hsa-mir-3154, hsa-mir-320e, hsa-mir-378c, hsa-mir-4251, hsa-mir-4252, hsa-mir-4253, hsa-mir-4254, hsa-mir-4255, hsa-mir-4256, hsa-mir-4257, hsa-mir-4258, hsa-mir-4259, hsa-mir-4260, hsa-mir-4261, hsa-mir-4262, hsa-mir-4263, hsa-mir-4264, hsa-mir-4265, hsa-mir-4266, hsa-mir-4267, hsa-mir-4268, hsa-mir-4269,
hsa-mir-4270, hsa-mir-4271, hsa-mir-4272, hsa-mir-4273, hsa-mir-4274, hsa-mir-4275, hsa-mir-4276, hsa-mir-4277, hsa-mir-4278, hsa-mir-4279, hsa-mir-4280, hsa-mir-4281, hsa-mir-4282, hsa-mir-4283-1, hsa-mir-4283-2, hsa-mir-4284, hsa-mir-4285, hsa-mir-4286, hsa-mir-4287, hsa-mir-4288, hsa-mir-4289, hsa-mir-4290, hsa-mir-4291, hsa-mir-4292, hsa-mir-4293,
hsa-mir-4294, hsa-mir-4295, hsa-mir-4296, hsa-mir-4297, hsa-mir-4298, hsa-mir-4299, hsa-mir-4300, hsa-mir-4301, hsa-mir-4302, hsa-mir-4303, hsa-mir-4304, hsa-mir-4305, hsa-mir-4306, hsa-mir-4307, hsa-mir-4308, hsa-mir-4309, hsa-mir-4310, hsa-mir-4311, hsa-mir-4312, hsa-mir-4313, hsa-mir-4314, hsa-mir-4315-1, hsa-mir-4315-2, hsa-mir-4316, hsa-mir-4317,
hsa-mir-4318, hsa-mir-4319, hsa-mir-4320, hsa-mir-4321, hsa-mir-4322, hsa-mir-4323, hsa-mir-4324, hsa-mir-4325, hsa-mir-4326, hsa-mir-4327, hsa-mir-4328, hsa-mir-4329, hsa-mir-4330, hsa-mir-500b, hsa-mir-941-1, hsa-mir-941-2, hsa-mir-941-3, hsa-mir-941-4, hsa-mir-941-5
